Terf2ip (telomeric repeat binding factor 2, interacting protein)
Mus musculus, TransmiR v3, ChIP-seq

Level 1: binding at a predicted promoter (1):
- mmu-mir-6236
